Transcription factor: ZNF300 (zinc finger protein 300)
Species: Homo sapiens
Database: ChEA3 tissue library, lymphatic
Content: genes co-expressed with the factor in samples of this tissue

Co-expressed genes (300):
ROR1, ZNF229, DCLK2, EPHA10, GPRASP2, GPR173, LRFN4, SMIM14, RP11-729L2.2, DMRTC1B, TBC1D9, NPR2, DASS-397D15.4, YBX2, GPHA2, MAGED4B, RP11-535M15.2, AC018755.16, CCND1, MAGED4, UFL1, KCNJ5-AS1, ASH2LP1, CDNF, CDC20P1,
BTBD1, TRMT10A, UFSP1, DKKL1, ENC1, PMS2P11, FBXW4P1, HSFX1, RNF39, RP11-119H12.4, ZFYVE9P2, NRL, ALOX5, FAM209A, AC087350.1, IGHV4-34, SERBP1P5, IL5RA, TOMM70, DENND5B, ZNF625, RP11-466F5.9, OR7E22P, NBPF17P, DMRTC1,
MDK, RP11-421K23.1, HNRNPA1P12, AC020983.5, OR52N3P, IL12A, XXBAC-B562F10.12, PABPC1P10, RP5-935K16.2, RP5-994D16.12, RP4-791C19.1, ZNF736P8Y, BCRP4, RPS7P14, SLC25A6P6, RP3-514P16.1, PTGES3P3, CNN3P1, RP11-510I21.1, RP11-215G15.4, NCAPD2P1, RP11-793I11.1, TRAF6P1, IGHV3-52, IGHV3OR16-12,
SUSD5, OR7E154P, AP000721.4, AC007041.2, RP11-435F17.1, RP11-428G5.4, AC016716.1, U91328.2, AC012066.1, ZNF311, RPL12P8, IGLV10-67, CHRNE, IGLVVI-22-1, SLC25A41, RP11-314A15.2, RNF5P1, LRRC3, AK4P3, IGLV3-19, CH507-42P11.1, CTD-2192J16.24, RP11-51L5.7, DNAAF5, EIF2S3B,
SPRY3, HTR7P1, ZNF487, OR13A1, JPH4, RP1-303A1.1, MAJIN, RP11-347H15.2, RP5-1028K7.3, PSD2, EFCAB10, CXorf58, RP11-78F17.3, TMEM237, XPOT, CTB-52I2.4, CTD-2547E10.5, NRADDP, SCAMP5, DDX10P2, FAM27E3, RP11-791G16.2, SUMO1P1, NUDT11, TLCD5,
GAPDHP1, ATG4C, ZDHHC17, CTB-134H23.2, UBE2L5, RP11-517P14.7, RP11-677M14.5, SENP3, TMPRSS12, RP11-463D19.2, PPP1R17, AC019070.1, ZNF595, ZNF610, IGLVI-56, OR1H1P, AMIGO3, NUDT12, ADM2, FADS3, MSNP1, AC008268.2, CUL4B, RPS10P3, WNT3,
BBC3, SPATA24, KBTBD6, IGKV2OR2-10, EXOC1, CCNB3, PCARE, GRSF1, KCTD20, CFAP184, CIMAP1A, FAM43A, FUNDC1, CH17-232I21.1, FAM81A, ZNF844, KRT18P17, RRP36, PIPSL, CILK1, RP11-680E19.1, RP9P, RGS12, ASZ1, DLX2,
UBE2E3, PDCD2, GOLGA8S, PIP4P1, ZNF577, ZCCHC3, FOXRED2, CABLES1, RP11-1134I14.6, APH1B, GAPDHP68, MBOAT4, MINDY3, SLC22A23, KCNJ14, RPS11P6, MTMR12, CDC42EP5, CTD-2583A14.10, SUMO2P19, CDV3, EXTL1, CTD-3093B17.2, RP11-1281K21.3, LRPPRC,
ZNF101P2, TLE1P1, PDF, CFAP97, WDR64, MEX3B, FCRL2, SRSF9P1, LRRIQ4, KLHDC10, RP11-210K20.6, CEP162, HMGN2P15, LRRC4, LOC100421166, C19orf18, RP11-231C18.3, RPL21P122, RHCE, PALS1, CTD-2651B20.5, BICD2, TMSB15A, NPBWR2, IGKV2OR2-7,
IGKV2OR2-7D, ZNF473, GEMIN4, SPDYA, ZMYND11, VN1R1, VPS37D, MFHAS1, ZBTB10, TAS2R64P, RP5-994D16.11, LURAP1, MAGED2, MTPN, TMCC3, AP3B2, UCHL1, CUX2P1, LRRC47, WARS1P1, LINC03043, ZNF532, CENPVL1, RP11-141O19.1, MYBL2,
RPL23AP82, IGHV3-72, HSDL1, RP11-1348G14.1, IGLV11-55, RCE1, CCDC81, GRK4, CDK18, GPR88, IGHV4-28, PRAMENP, GPR161, GPX1P1, AP1AR, TRAF4, ARL5B, EFCC1, AC026954.6, ARMC3, TMEM132A, KRT42P, PAFAH1B1, DCTD, DNAJC14,
CTD-3018O17.5, RANBP6, KLHDC2, PI4K2B, KCNA5, CTC-503J8.2, RRS1, BEND3, RGS2, PHOSPHO2, RAD23B, EIF4G2, RP11-368J21.4, TFAMP1, AZIN1, LL22NC03-23C6.12, ZNF436, ETF1, SRP68, DBIL5P, RP11-404K5.1, SPCS3, RP11-168A11.4, AKIRIN1, DDX42
